Gene set: cellular response to ethanol (GO:0071361)
Species: Drosophila melanogaster
Database: FlyEnrichr library GO Biological Process GeneRIF
Set type: genes linked to the term through PubMed papers that mention both

Genes (10):
apt, Atg16, Crz, CrzR, dnc, hang, KCNQ, NPF, NPFR, sgg
